Organism: Caenorhabditis elegans
Source: WormEnrichr library GO Biological Process 2018
Set type: genes annotated to a Gene Ontology biological process

Genes (12):
nsy-1, inx-19, cog-1, nsy-4, calf-1, nsy-7, sek-1, egl-19, unc-40, rig-6, mig-21, unc-2

Set: determination of left/right symmetry (GO:0007368)
